GO term: protein targeting to peroxisome
Species: Saccharomyces cerevisiae S288C
Database: Gene Ontology annotations
Description: The process of directing proteins towards the peroxisome, usually using signals contained within the protein.
Identifier: GO:0006625
Synonyms: protein-peroxisome targeting
Parent terms: is a protein targeting; is a establishment of protein localization to peroxisome
Aspect: biological process
Evidence codes: IMP mutant phenotype

Genes annotated directly (1):
- PEX3 (Pex3p): involved in, IMP (part of peroxisome inheritance) PMID:42054201
